# MITF 21258399 CHIPSEQ MELANOMA HUMAN (part 2 of 2)

Organism: Homo sapiens
Source: ChEA3, literature ChIP-seq library
Content: genes bound by the factor in one published ChIP-seq study

Putative targets, continued:
MLLT1, MLLT10, MLLT3, MLPH, MLST8, MLX, MMAA, MMACHC, MME, MMP14, MMP15, MMP17, MMP2, MMP20, MMP21, MMS19, MN1, MNT, MNX1, MOB1B, MOB2, MOB3B, MOCS1, MOCS2, MOG,
MOGAT1, MOGS, MORC3, MORF4L2, MORN3, MOXD1, MPC1, MPG, MPHOSPH6, MPP4, MPPED1, MPPED2, MPST, MPV17, MPZ, MPZL1, MRAP, MRC2, MREG, MRGPRF, MRM3, MRPL2, MRPL23, MRPL27, MRPL30,
MRPL34, MRPL35, MRPL36, MRPL40, MRPL44, MRPL48, MRPS15, MRPS16, MRPS17, MRPS18A, MRPS2, MRPS22, MRPS25, MRPS27, MRPS28, MRPS34, MRRF, MRTFA, MRTFB, MSGN1, MSH2, MSH5, MSH6, MSI1, MSI2,
MSL1, MSL2, MSN, MSRA, MSRB2, MST1P2, MT1X, MTA3, MTAP, MTCH1, MTCH2, MTCL1, MTDH, MTF1, MTFP1, MTG2, MTHFD1, MTHFD1L, MTHFD2, MTMR12, MTMR14, MTMR9LP, MTPAP, MTRF1L, MTRR,
MTSS1, MTSS2, MTUS1, MTUS2, MUC20, MUC5B, MUS81, MVB12A, MVB12B, MX1, MX2, MXD1, MXI1, MXRA7, MYBL1, MYBL2, MYEOV, MYH10, MYH11, MYH16, MYH3, MYH7B, MYH9, MYL10, MYL5,
MYL9, MYLIP, MYLK, MYLK3, MYO10, MYO16, MYO18A, MYO19, MYO1C, MYO1D, MYO1E, MYO1H, MYO3B, MYO5A, MYO5B, MYO9B, MYOF, MYOM2, MYOZ2, MYRIP, MYT1, MZF1, N4BP1, NAA40, NAA50,
NAB1, NAB2, NABP1, NACA, NACA4P, NADK, NAGK, NAGLU, NAGPA, NAMPT, NANP, NAP1L4, NAPA, NARF, NARS1, NARS2, NAT10, NAT9, NAV1, NAV2, NBAS, NBEA, NBL1, NBN, NBPF1,
NBPF15, NBPF7P, NCALD, NCAM2, NCAPH, NCBP2, NCCRP1, NCEH1, NCF2, NCKAP1, NCKAP5, NCKAP5L, NCOA2, NCOA3, NCOA5, NCOA6, NCOA7, NCOR2, NDC1, NDE1, NDST1, NDST4, NDUFA7, NDUFAB1, NDUFAF4,
NDUFB7, NDUFS6, NDUFS7, NDUFV2, NEAT1, NEDD4L, NEDD9, NEK6, NELFA, NELFCD, NEMF, NEMP1, NEMP2, NES, NEU1, NEU3, NEURL2, NF1, NF2, NFAM1, NFASC, NFATC1, NFATC2, NFATC2IP, NFATC3,
NFATC4, NFE2L2, NFE2L3, NFIA, NFIB, NFIC, NFIX, NFKB1, NFKBIA, NFKBIZ, NFX1, NFYC, NHLH1, NHS, NHSL1, NHSL2, NHSL3, NIBAN1, NIBAN2, NIFK, NIN, NINJ1, NINJ2, NIPAL3, NIPSNAP2,
NIT2, NKD2, NKPD1, NKX2-3, NLGN1, NLN, NLRC5, NLRP6, NLRP9, NME1, NME2, NME4, NMNAT1, NMNAT2, NNAT, NNT, NOAZFP, NOC3L, NOCT, NOG, NOL3, NOL8, NOP10, NOP14, NOP58,
NOS1AP, NOTCH1, NOTCH2NLA, NOTUM, NOX5, NOXO1, NPAS2, NPAS3, NPC1, NPC2, NPFFR1, NPHP4, NPL, NPLOC4, NPM1, NPPA, NPTN, NPTXR, NPY, NQO1, NQO2, NR1D1, NR1D2, NR1I2, NR2E3,
NR3C2, NR4A1, NR4A3, NR6A1, NRARP, NRAS, NRBF2, NRBP2, NRG2, NRG3, NRIP1, NRN1, NRP2, NRROS, NRSN2, NRXN1, NRXN2, NSG1, NSMAF, NSMCE2, NSMF, NSUN2, NSUN4, NT5C, NT5DC1,
NT5DC3, NT5M, NTHL1, NTM, NTMT1, NTMT2, NTN1, NTN4, NTN5, NTRK2, NTRK3, NTSR1, NUBPL, NUCLEOLIN, NUDCD3, NUDT1, NUDT13, NUDT14, NUDT3, NUDT6, NUDT9, NUFIP2, NUMBL, NUP188, NUP210,
NUP214, NUP42, NUP50, NUP85, NUP88, NUP93, NUPR1, OAF, OAS2, OAT, OBSCN, OC90, OCA2, ODAD1, ODAM, ODC1, ODF2L, OGDH, OLFML2A, OLFML2B, OMA1, OPA1, OPHN1, OR10H2, OR10V1,
OR14I1, OR1F1, OR2V2, OR5AU1, OR7A10, OR7A5, OR7C2, OR9G9, ORAI1, ORAI2, ORAI3, ORC6, ORMDL1, OSBP, OSBPL10, OSBPL11, OSBPL1A, OSBPL3, OSBPL5, OSBPL8, OSBPL9, OSGEPL1, OSGIN1, OSTC, OSTM1,
OTOL1, OTOP1, OTUB1, OTUD1, OTUD3, OTUD6B, OTUD7B, OTULIN, OVOL2, OXA1L, OXCT1, P2RX7, P2RY14, P2RY6, P4HB, PABPN1, PACC1, PACRG, PACS1, PACS2, PACSIN1, PACSIN2, PADI1, PADI2, PADI3,
PADI4, PAG1, PAICS, PAIP1, PAK1, PAK1IP1, PAK4, PALB2, PALD1, PAMR1, PANK1, PANK2, PANK3, PANX1, PAPOLA, PARD3, PARD6B, PARL, PARN, PARP15, PARP16, PARP3, PARP8, PARS2, PART1,
PARVA, PARVB, PATJ, PATL1, PATZ1, PAX3, PBRM1, PBX4, PC, PCBP1, PCCA, PCCB, PCDH1, PCDH7, PCDHGC5, PCED1A, PCGF1, PCGF2, PCK1, PCM1, PCMTD2, PCNP, PCOLCE2, PCSK6, PCYT1A,
PCYT2, PDCD10, PDCD1LG2, PDCD6, PDCD6IP, PDCL3, PDE12, PDE3A, PDE4A, PDE4B, PDE4D, PDE4DIP, PDE6D, PDE7A, PDE8A, PDE9A, PDGFA, PDGFRL, PDIA4, PDIA5, PDIA6, PDIK1L, PDILT, PDK3, PDK4,
PDLIM5, PDP2, PDPR, PDS5A, PDSS2, PDXDC1, PDXDC2P, PDXK, PDXP, PDYN, PDZRN3, PDZRN4, PEBP1, PEBP4, PECR, PEDS1, PELI2, PEPD, PER1, PER3, PES1, PET117, PEX26, PEX5L, PFDN2,
PFKFB2, PFKFB3, PFKP, PFN2, PFN4, PGAM1, PGAM5, PGAP2, PGBD2, PGBD5, PGLS, PGM1, PGM5, PGRMC2, PHACTR1, PHACTR3, PHACTR4, PHAX, PHB1, PHC2, PHEX, PHF1, PHF20, PHF3, PHF6,
PHGDH, PHKG2, PHLDA1, PHLDA3, PHLDB1, PHLDB2, PHLPP1, PHTF2, PHYH, PHYHIP, PI15, PI16, PI4K2A, PI4K2B, PI4KA, PI4KB, PIAS4, PICALM, PICK1, PICSAR, PIEZO1, PIEZO2, PIGH, PIGP, PIGT,
PIGU, PIK3C2B, PIK3CB, PIK3CD, PIK3IP1, PIK3R2, PIK3R3, PIK3R4, PIKFYVE, PILRB, PIM1, PIM2, PIM3, PIMREG, PIN1, PINX1, PIP4K2A, PIP4K2C, PIP4P1, PIP4P2, PIP5K1A, PIP5K1B, PIP5K1P1, PIR, PISD,
PITPNB, PITPNC1, PITPNM2, PITPNM3, PIWIL3, PIWIL4, PKD1L1, PKD1L2, PKD2L1, PKHD1, PKN1, PKN2, PKN3, PKNOX1, PKNOX2, PKP1, PKP4, PLA2G10, PLA2G1B, PLA2G4C, PLA2G6, PLAAT2, PLAC9, PLAT, PLAU,
PLB1, PLBD2, PLCB1, PLCB4, PLCE1, PLCG1, PLCXD3, PLD1, PLD3, PLD5, PLD6, PLEKHA2, PLEKHA5, PLEKHA7, PLEKHA8, PLEKHB1, PLEKHB2, PLEKHF1, PLEKHF2, PLEKHG1, PLEKHG2, PLEKHG3, PLEKHG4, PLEKHH1, PLEKHH2,
PLEKHM2, PLEKHO2, PLIN3, PLK1, PLK5, PLOD1, PLP1, PLPP3, PLPPR5, PLSCR1, PLTP, PLXDC1, PLXNA1, PLXNA2, PLXNA4, PLXNC1, PLXND1, PM20D2, PMAIP1, PMEL, PMF1, PMM1, PMVK, PNISR, PNLDC1,
PNLIPRP2, PNO1, PNPLA3, PNPO, POC1A, POC1B, PODN, PODXL2, POFUT3, POGK, POGLUT1, POLA1, POLD2, POLDIP2, POLM, POLR1A, POLR1B, POLR2B, POLR2F, POLR3E, POLR3H, POM121L2, POMGNT1, POMT2, POP5,
POPDC2, POU3F1, POU3F3, POU6F2, PPARA, PPARD, PPARGC1A, PPARGC1B, PPAT, PPCDC, PPEF1, PPFIA1, PPFIA2, PPFIA3, PPFIBP1, PPFIBP2, PPIA, PPIF, PPL, PPM1A, PPM1F, PPM1H, PPP1CC, PPP1R10, PPP1R11,
PPP1R12B, PPP1R13B, PPP1R15A, PPP1R18, PPP1R1B, PPP1R27, PPP1R3B, PPP1R3E, PPP2R1B, PPP2R3C, PPP2R5A, PPP2R5C, PPP3R1, PPP4R3A, PPP6R2, PPP6R3, PPRC1, PPT1, PPTC7, PPY2P, PRAG1, PRAME, PRCD, PRCP, PRDM10,
PRDM15, PRDM16, PRDM16-DT, PRDX1, PRDX4, PRDX6, PRELP, PREP, PREPL, PREX1, PRF1, PRG3, PRICKLE3, PRIM2, PRKAA1, PRKACB, PRKAG2, PRKAR1A, PRKAR1B, PRKAR2B, PRKCA, PRKCB, PRKCD, PRKCE, PRKCH,
PRKCSH, PRKCZ, PRKD1, PRKD2, PRKD3, PRKN, PRKRIP1, PRKX, PRM1, PRMT2, PRMT3, PRMT7, PRMT8, PROCA1, PRODH, PROK1, PROM1, PROS1, PROZ, PRP4K, PRPF3, PRPF38B, PRPF39, PRPF40B, PRPF6,
PRPH, PRR25, PRR3, PRR5, PRR5L, PRR7, PRRC2B, PRRC2C, PRSS16, PRSS21, PRSS41, PRSS8, PRTG, PRUNE2, PSAP, PSCA, PSD3, PSEN2, PSMA1, PSMA3-AS1, PSMA7, PSMB2, PSMB3, PSMB4, PSMC4,
PSMD6, PSMG1, PSMG4, PSORS1C3, PSPC1, PSRC1, PTAFR, PTCH1, PTDSS1, PTDSS2, PTGDS, PTGFRN, PTGR3, PTK6, PTMA, PTP4A1, PTP4A2, PTPDC1, PTPN1, PTPN2, PTPN23, PTPN4, PTPRA, PTPRG, PTPRJ,
PTPRK, PTPRM, PTPRN2, PTPRS, PTRH2, PTTG1IP, PTX3, PUDP, PUF60, PUM1, PUM2, PUM3, PURB, PUS10, PVT1, PWP1, PWWP2B, PXK, PXN, PXYLP1, PYDC1, PYGB, PYGL, PYROXD2, PYY,
QDPR, QKI, QPCT, QPRT, QSOX2, QTGAL, QTMAN, QTRT1, RAB11FIP3, RAB11FIP4, RAB17, RAB21, RAB22A, RAB25, RAB26, RAB27A, RAB29, RAB2A, RAB30, RAB32, RAB33A, RAB33B, RAB35, RAB38, RAB3A,
RAB3C, RAB3GAP2, RAB3IL1, RAB3IP, RAB42, RAB43, RAB4A, RAB5A, RAB5B, RAB5C, RAB6B, RAB7A, RAB8B, RABEP1, RABEP2, RABGAP1L, RAD21, RAD23A, RAD23B, RAD51B, RAD51D, RAD54L2, RAD9A, RAET1K, RAI1,
RAI14, RALA, RALGAPA2, RALGDS, RALGPS1, RALY, RAMP1, RAN, RANBP10, RANBP3, RAP1GAP, RAP1GDS1, RAPGEF1, RAPGEF6, RARA, RARB, RARRES1, RASA3, RASAL1, RASAL2, RASD2, RASEF, RASGRF1, RASGRF2, RASGRP3,
RASL10B, RASL11B, RASSF1, RASSF3, RASSF8, RAVER1, RB1CC1, RBAK, RBBP4, RBBP6, RBFOX1, RBFOX2, RBL1, RBM14, RBM15, RBM17, RBM19, RBM20, RBM33, RBM38, RBM39, RBM6, RBMS1, RBP2, RBPJ,
RBPJL, RBPMS, RBX1, RC3H1, RCAN1, RCBTB1, RCBTB2, RCC1, RCC2, RCCD1, RCN2, RCN3, RCOR1, RCOR3, REEP3, REEP4, REG4, REL, RELB, RELL1, RELN, RELT, RENBP, REPIN1, REPS1,
REPS2, RERE, RETREG2, REV1, REV3L, REXO1, REXO4, RFLNA, RFPL1S, RFTN2, RFX2, RFX4, RFX5, RGL1, RGL2, RGMB, RGR, RGS10, RGS12, RGS14, RGS17, RGS20, RGS3, RGS7, RGS9,
RGS9BP, RHBDD1, RHBDF2, RHBDL3, RHEB, RHEBL1, RHOBTB1, RHOBTB2, RHOBTB3, RHOF, RHOQ, RHOT2, RIBC2, RIC8B, RICTOR, RIF1, RILPL1, RIMKLA, RIMKLB, RIMS1, RIMS3, RIN2, RIN3, RIOX2, RIPK1,
RIPK4, RIPOR2, RIPOR3, RIT1, RLBP1, RLF, RMDN2, RMND1, RMND5A, RNASEH1, RNASEK, RNF113B, RNF115, RNF122, RNF126P1, RNF13, RNF130, RNF138, RNF14, RNF144A, RNF144B, RNF146, RNF149, RNF157, RNF175,
RNF185, RNF186, RNF2, RNF207, RNF213, RNF216, RNF220, RNF38, RNF39, RNF43, RNH1, RNLS, RNU11, RNU4ATAC, ROBO1, ROCK2, ROM1, ROPN1L, ROR1, RORA, RORB, RP9, RPA1, RPA3, RPE,
RPGR, RPH3AL, RPIA, RPL19, RPL22, RPL23, RPL23AP32, RPL24, RPL27, RPL29, RPL3, RPL35, RPL39L, RPL41, RPL5, RPL8, RPLP0, RPN1, RPP14, RPP25, RPRD1B, RPRD2, RPS10, RPS10P7, RPS21,
RPS24, RPS5, RPS6KA1, RPS6KA2, RPS6KA4, RPS6KA5, RPS8, RPS9, RPSA, RPTOR, RPUSD4, RRAGB, RRAGC, RRAGD, RRAS, RRBP1, RREB1, RRN3P2, RRP1, RRP15, RRS1, RSAD1, RSBN1, RSL1D1, RSPH3,
RSPH9, RTKN, RTN3, RTN4, RTN4R, RTP1, RUBCN, RUFY3, RUNX1, RUNX3, RWDD3, RXRA, RXRG, RYBP, S100A13, S100A2, S100B, S100P, S100PBP, S1PR4, SAA3P, SACK1C, SAE1, SAMD4A, SAMM50,
SAP30, SAP30BP, SAR1A, SASH1, SAXO1, SBK1, SBNO1, SBNO2, SC5D, SCAF11, SCAF4, SCAI, SCAMP3, SCAMP4, SCAND1, SCAND3, SCAP, SCAPER, SCARA5, SCARB1, SCARB2, SCARF2, SCARNA16, SCARNA2, SCARNA6,
SCD, SCD5, SCEL, SCFD2, SCG5, SCGB1C1, SCGB1D2, SCGN, SCIN, SCLY, SCMH1, SCML4, SCN5A, SCNN1D, SCO2, SCRN1, SCTR, SCUBE1, SCUBE2, SCUBE3, SDAD1, SDC4, SDCBP, SDCCAG8, SDF2L1,
SDHAP3, SDHB, SDHC, SDK1, SDK2, SDR39U1, SDS, SEC13, SEC22B, SEC22C, SEC23IP, SEC24A, SEC61A1, SEC61A2, SECISBP2, SECISBP2L, SEH1L, SELENOO, SELENOV, SELENOW, SEMA3B, SEMA3C, SEMA4A, SEMA4C, SEMA4D,
SEMA5A, SEMA5B, SEMA6B, SEMA6D, SEMA7A, SENP1, SENP3, SENP6, SEPHS2, SERAC1, SERBP1, SERF2, SERGEF, SERINC5, SERP2, SERPINA10, SERPINA12, SERPINB9, SERPINE1, SERPINE3, SERPINF1, SERTAD1, SERTAD2, SESN1, SET,
SETBP1, SETD1A, SETD6, SETDB2, SEZ6, SF3A2, SFI1, SFN, SFRP5, SFSWAP, SFT2D2, SFTPC, SFXN2, SGCD, SGIP1, SGK1, SGMS1, SGO1, SGSM1, SGTA, SH2B3, SH2D1B, SH2D4A, SH2D5, SH2D6,
SH3BP2, SH3BP4, SH3D19, SH3GLB2, SH3KBP1, SH3PXD2A, SH3PXD2B, SH3TC1, SH3TC2, SH3YL1, SHANK1, SHANK2, SHANK3, SHB, SHBG, SHC4, SHF, SHH, SHISA2, SHISA7, SHISAL2A, SHMT2, SHPRH, SHQ1, SHROOM2,
SHTN1, SIAH1, SIAH2, SIDT1, SIDT2, SIGLEC1, SIGLEC9, SIK2, SIK3, SIL1, SIM2, SIN3A, SIN3B, SIPA1L2, SIPA1L3, SIRAL2, SIRPA, SIRT1, SIVA1, SIX5, SIX6, SKAP1, SKAP2, SKI, SKIC8,
SKOR1, SLAIN1, SLAMF1, SLAMF9, SLC10A1, SLC11A2, SLC12A7, SLC12A8, SLC13A3, SLC15A1, SLC15A4, SLC16A1, SLC16A10, SLC16A6, SLC17A5, SLC19A1, SLC19A2, SLC1A2, SLC1A3, SLC1A4, SLC1A7, SLC20A1, SLC20A2, SLC22A11, SLC22A23,
SLC23A2, SLC23A3, SLC24A3, SLC24A5, SLC25A10, SLC25A13, SLC25A16, SLC25A17, SLC25A18, SLC25A24, SLC25A25, SLC25A26, SLC25A29, SLC25A32, SLC25A33, SLC25A36, SLC25A37, SLC25A38, SLC25A39, SLC25A4, SLC25A40, SLC25A44, SLC25A46, SLC25A51, SLC26A1,
SLC26A11, SLC26A2, SLC27A1, SLC27A3, SLC28A1, SLC29A1, SLC29A2, SLC2A1, SLC2A10, SLC2A12, SLC2A8, SLC2A9, SLC30A2, SLC31A1, SLC33A1, SLC34A1, SLC35B2, SLC35E1, SLC35E3, SLC35E4, SLC35F1, SLC35F3, SLC35G2, SLC35H1, SLC36A1,
SLC37A1, SLC37A3, SLC38A2, SLC38A7, SLC38A8, SLC39A1, SLC39A11, SLC39A14, SLC39A6, SLC39A8, SLC3A1, SLC3A2, SLC41A2, SLC43A1, SLC43A3, SLC44A1, SLC44A3, SLC45A2, SLC46A1, SLC46A2, SLC47A2, SLC49A4, SLC4A2, SLC4A4, SLC5A1,
SLC5A4, SLC5A6, SLC5A9, SLC60A2, SLC61A1, SLC66A1, SLC66A2, SLC67A1, SLC6A10P, SLC6A15, SLC6A17, SLC6A19, SLC6A3, SLC6A4, SLC6A8, SLC6A9, SLC71A1, SLC7A1, SLC7A11, SLC7A2, SLC7A4, SLC7A5, SLC7A5P1, SLC7A5P2, SLC7A6OS,
SLC7A7, SLC7A8, SLC8A1, SLC8A2, SLC9A1, SLC9A3, SLC9A8, SLC9B1, SLC9C1, SLCO3A1, SLCO4A1, SLCO5A1, SLF2, SLFN5, SLFNL1, SLIT1, SLIT3, SLK, SLMAP, SMAD3, SMAD6, SMAD7, SMARCD2, SMC3, SMCR8,
SMG5, SMNDC1, SMOX, SMPD1, SMPDL3A, SMS, SMTN, SMUG1, SMURF1, SNAI1, SNAI2, SNAPC4, SNAR-E, SNCA, SNCB, SND1, SNHG10, SNHG12, SNHG29, SNHG4, SNHG5, SNHG7, SNIP1, SNN, SNORA17B,
SNORA28, SNORA57, SNORA71A, SNORA71D, SNORA74A, SNORD103B, SNORD103C, SNORD104, SNORD1A, SNORD83B, SNORD93, SNORD94, SNRNP200, SNRNP25, SNRNP35, SNRNP48, SNRNP70, SNRPA, SNRPC, SNRPD2, SNRPE, SNRPF, SNTA1, SNTB1, SNTG1,
SNX10, SNX12, SNX13, SNX16, SNX18, SNX19, SNX2, SNX22, SNX24, SNX25, SNX27, SNX29, SNX29P2, SNX3, SNX30, SNX32, SNX4, SNX5, SNX8, SNX9, SOAT1, SOBP, SOCS1, SOCS2, SOCS3,
SOCS5, SOCS7, SORBS1, SORBS2, SORBS3, SORCS1, SORCS2, SORT1, SOSTDC1, SOWAHA, SOX10, SOX12, SOX5, SOX6, SP1, SP8, SPACA3, SPAG17, SPAG4, SPAG6, SPAG9, SPART, SPATA12, SPATA13, SPATA2,
SPATA20, SPATA2L, SPATA4, SPATA8, SPATS2L, SPC24, SPEF2, SPG11, SPG21, SPHK1, SPIDR, SPINK8, SPIRE1, SPNS1, SPOCD1, SPOCK1, SPOCK2, SPON2, SPOP, SPP1, SPPL3, SPRED1, SPRED2, SPRY2, SPRY4,
SPRYD4, SPSB1, SPTBN1, SPTLC3, SQSTM1, SRC, SRCAP, SRCIN1, SREBF1, SREBF2, SREK1, SRGAP1, SRL, SRM, SRP54, SRPK2, SRRM1, SRSF10, SRSF3, SRSF6, SRSF7, SS18, SS18L1, SSBP1, SSBP3,
SSBP4, SSH1, SSH2, SSR1, SSR3, SSU72, ST13, ST13P4, ST14, ST3GAL1, ST3GAL3, ST3GAL4, ST3GAL5, ST3GAL6, ST6GAL1, ST6GALNAC1, ST6GALNAC2, ST6GALNAC3, ST7, ST8SIA1, STAG1, STAG2, STAG3L4, STAM, STAMBPL1,
STARD10, STARD13, STARD3NL, STARD7, STARD9, STAT1, STAT3, STAT5A, STAT6, STAU2, STIM1, STIP1, STK10, STK17A, STK17B, STK24, STK25, STK3, STK32A, STK32B, STK4, STK40, STMN1, STMP1, STOM,
STON2, STOX1, STRBP, STT3A, STT3B, STUB1, STX16, STX2, STX3, STX4, STX6, STX7, STXBP1, STXBP5, STXBP5L, STXBP6, SUB1, SULF2, SULT1C2, SUMF1, SUMF2, SUMO1P1, SUMO3, SUN5, SUPT16H,
SUPT3H, SUPT4H1, SUPT5H, SUPV3L1, SURF6, SUSD1, SUSD2, SUSD5, SUSD6, SUV39H1, SUV39H2, SVIL, SVOP, SWAP70, SYDE2, SYF2, SYK, SYMPK, SYN3, SYNCRIP, SYNE2, SYNGR1, SYNJ1, SYNJ2, SYNM,
SYNPO2, SYNPR, SYNRG, SYPL1, SYPL2, SYT13, SYT14, SYT14P1, SYT17, SYT2, SYT5, SYT8, SYTL2, TACC1, TACC3, TADA1, TAF12, TAF1C, TAF4B, TAF6L, TAF7L, TAF8, TAF9, TAFA3, TAFA5,
TAGAP, TANC1, TANC2, TAOK3, TARBP1, TARS1, TATDN1, TAX1BP1, TAX1BP3, TBC1D1, TBC1D10A, TBC1D13, TBC1D14, TBC1D15, TBC1D16, TBC1D17, TBC1D2, TBC1D20, TBC1D22A, TBC1D22B, TBC1D23, TBC1D24, TBC1D2B, TBC1D5, TBC1D7,
TBC1D8, TBC1D9, TBCA, TBCC, TBCD, TBCEL, TBK1, TBX2, TBX4, TBX6, TCEAL4, TCERG1L, TCF4, TCF7, TCF7L2, TCFL5, TCN2, TDG, TDRD10, TEAD1, TEAD4, TECTA, TECTB, TEF, TEKT3,
TENM1, TENM2, TENM4, TENT2, TENT4A, TENT4B, TENT5A, TENT5B, TERF2, TERT, TES, TET1, TET3, TEX10, TEX14, TEX2, TEX264, TF, TFAP2A, TFAP2E, TFAP4, TFB1M, TFDP2, TFEB, TGFB2,
TGFBI, TGFBR3, TGFBRAP1, TGIF1, TGIF2, TGM2, THADA, THAP3, THAP5, THAP8, THAP9, THEM4, THNSL1, THRA, THRAP3, THRB, THUMPD2, TIAM1, TICAM1, TIMM13, TIMM22, TIMM44, TIMM50, TIMM8B, TIMP2,
TIMP3, TINAGL1, TINCR, TIPARP, TIRAP, TJP2, TK2, TKT, TLCD1, TLE1, TLE6, TLL2, TLN2, TLNRD1, TLR1, TLX1NB, TM2D3, TM4SF1, TM4SF19, TM9SF3, TM9SF4, TMBIM1, TMBIM4, TMC1, TMC2,
TMC4, TMC6, TMC7, TMCC2, TMCC3, TMCO4, TMED1, TMED10, TMED6, TMED8, TMEM105, TMEM106B, TMEM109, TMEM117, TMEM120B, TMEM126B, TMEM127, TMEM128, TMEM129, TMEM131, TMEM134, TMEM143, TMEM14C, TMEM14EP, TMEM150A,
TMEM150C, TMEM163, TMEM167B, TMEM17, TMEM170B, TMEM171, TMEM177, TMEM181, TMEM183BP, TMEM184B, TMEM186, TMEM192, TMEM201, TMEM203, TMEM204, TMEM218, TMEM219, TMEM229B, TMEM255B, TMEM272, TMEM38B, TMEM44, TMEM51, TMEM52, TMEM53,
TMEM67, TMEM71, TMEM80, TMEM86A, TMEM97, TMOD1, TMPRSS5, TMSB4X, TMTC2, TMTC4, TNFAIP2, TNFAIP3, TNFRSF13C, TNFRSF14, TNFRSF19, TNFRSF1B, TNFRSF25, TNFRSF8, TNFSF4, TNFSF9, TNIK, TNK2, TNKS2, TNNI3, TNP1,
TNPO2, TNRC6A, TNRC6B, TNS3, TOB2, TOE1, TOLLIP, TOM1, TOM1L2, TOMM20, TOMM34, TOMM6, TOMM7, TOMM70, TOP1, TOP2B, TOR1AIP1, TOX, TP53INP2, TPCN1, TPCN2, TPD52L2, TPH2, TPP1, TPP2,
TPPP, TPPP3, TPRA1, TRA2B, TRAF1, TRAF2, TRAF3, TRAF3IP2, TRAF3IP3, TRAF4, TRAF5, TRAK1, TRAK2, TRAM2, TRAP1, TRAPPC12, TRAPPC2L, TRAPPC3, TRAPPC6A, TRAPPC9, TRDN, TREH, TREX1, TREX2, TRH,
TRIB1, TRIB2, TRIM2, TRIM25, TRIM3, TRIM32, TRIM33, TRIM37, TRIM38, TRIM39, TRIM41, TRIM47, TRIM56, TRIM62, TRIM63, TRIM67, TRIM7, TRIM8, TRIM9, TRIO, TRIOBP, TRIP13, TRIP6, TRIT1, TRMT11,
TRMT112, TRMT2A, TRMT6, TRMT61A, TRMU, TRNP1, TRPC4AP, TRPM1, TRPM3, TRPM7, TRPM8, TRPS1, TRPV2, TRPV3, TRUB2, TSC1, TSC22D1, TSC22D3, TSEN34, TSG101, TSGA10, TSHZ2, TSKU, TSNAX-DISC1, TSPAN1,
TSPAN10, TSPAN14, TSPAN15, TSPAN3, TSPAN4, TSPAN5, TSPAN9, TSPO, TSPYL2, TTC23L, TTC28, TTC3, TTC39A, TTC7A, TTC7B, TTC8, TTC9B, TTI1, TTLL1, TTLL12, TTLL13, TTLL4, TTLL7, TTLL9, TTYH2,
TTYH3, TUBA1B, TUBA1C, TUBA8, TUBB, TUBB2A, TUBB3, TUBB4A, TUBB4B, TUBBP5, TUBG1, TUG1, TULP3, TULP4, TUSC3, TVP23A, TWIST1, TXLNA, TXLNB, TXN, TXNDC11, TXNIP, TXNL4A, TXNRD1, TXNRD2,
TYMS, TYR, TYRO3, TYRP1, U2AF2, U2SURP, UAP1L1, UBA2, UBA52, UBA7, UBAC2, UBALD1, UBALD2, UBAP2, UBASH3B, UBB, UBC, UBE2B, UBE2D1, UBE2D3, UBE2D4, UBE2H, UBE2I, UBE2J1, UBE2K,
UBE2L3, UBE2N, UBE2O, UBE2Q1, UBE2Q2P1, UBE2R2, UBE2U, UBE2V1, UBE2V2, UBE3D, UBE4B, UBL4A, UBL4B, UBL5, UBN1, UBQLN1, UBR2, UBR3, UBR4, UBR5, UBTD2, UBTF, UBXN11, UBXN6, UCK2,
UCKL1, UCKL1-AS1, UCN2, UFSP1, UGCG, UGDH, ULK3, ULK4, UMODL1, UMPS, UNC13A, UNC13C, UNC13D, UNC80, UNC93B1, UNG, UNK, UNKL, UPF3A, UPK2, UPK3A, UPP1, UQCC1, UQCRC2, URB1,
URGCP, URM1, UROD, UROS, USE1, USF2, USH2A, USHBP1, USO1, USP1, USP10, USP13, USP20, USP24, USP28, USP3, USP31, USP32, USP35, USP36, USP48, USP49, USP54, USP6NL, USP9X,
USPL1, UST, UTP11, UTP18, UTP20, UTS2B, UVRAG, UVSSA, UXS1, VAC14, VANGL1, VAPA, VASP, VAT1, VAV1, VAV3, VCF2, VDAC1, VDAC2, VEGFB, VEPH1, VESTAR, VEZF1, VGF, VGLL4,
VILL, VMA21, VMP1, VPS11, VPS13B, VPS13C, VPS13D, VPS18, VPS26A, VPS26C, VPS33A, VPS35, VPS37B, VPS37C, VPS41, VPS4A, VPS52, VPS53, VPS54, VPS8, VSTM2A, VTCN1, VTI1A, VTRNA1-1, VWA1,
VWA8, VWC2L, VWCE, VWF, WARS2, WAS, WASF3, WASHC4, WASHC5, WASL, WBP2, WBP4, WDFY1, WDFY2, WDFY3, WDR1, WDR12, WDR18, WDR19, WDR25, WDR3, WDR31, WDR35, WDR36, WDR37,
WDR4, WDR43, WDR6, WDR64, WDR7, WDR70, WDR73, WDR81, WDR90, WDR91, WDSUB1, WEE1, WFDC10A, WFS1, WHAMM, WHRN, WIPF1, WIPI1, WLS, WNK2, WNT2B, WNT4, WNT7B, WRNIP1, WSB1,
WSB2, WWC1, WWC2, WWP2, WWTR1, XPNPEP1, XPO1, XPO4, XPO6, XRCC1, XRCC5, XRN1, XYLB, XYLT1, YAF2, YAP1, YBX1, YBX2, YDJC, YEATS4, YIF1B, YIPF5, YKT6, YPEL2, YTHDF1,
YTHDF2, YWHAH, YWHAQ, YY1AP1, ZAP70, ZBED3, ZBED4, ZBP1, ZBTB10, ZBTB12, ZBTB16, ZBTB17, ZBTB2, ZBTB20, ZBTB21, ZBTB24, ZBTB25, ZBTB34, ZBTB35, ZBTB37, ZBTB38, ZBTB4, ZBTB40, ZBTB43, ZBTB7C,
ZBTB8B, ZC2HC1C, ZC3H11A, ZC3H12C, ZC3H13, ZC3H15, ZC3H18, ZC3H4, ZC3H7A, ZC3H7B, ZC3H8, ZC3HAV1, ZC3HC1, ZCCHC10, ZCCHC14, ZCCHC2, ZCCHC3, ZCCHC9, ZCRB1, ZDHHC11, ZDHHC14, ZDHHC17, ZDHHC4, ZDHHC7, ZDHHC8,
ZEB2, ZFAND2A, ZFAND3, ZFAND5, ZFAT, ZFC3H1, ZFHX3, ZFP36L1, ZFP36L2, ZFP64, ZFP91, ZFPM1, ZFPM2, ZFTRAF1, ZFYVE1, ZFYVE16, ZFYVE26, ZFYVE28, ZFYVE9, ZHX3, ZIC1, ZIC2, ZIC5, ZKSCAN1, ZKSCAN2,
ZMAT3, ZMIZ1, ZMYND12, ZMYND8, ZNF10, ZNF112, ZNF114, ZNF12, ZNF169, ZNF184, ZNF197, ZNF213, ZNF219, ZNF232, ZNF24, ZNF263, ZNF276, ZNF280B, ZNF292, ZNF311, ZNF317, ZNF318, ZNF322, ZNF324, ZNF326,
ZNF333, ZNF341, ZNF354B, ZNF362, ZNF366, ZNF367, ZNF37BP, ZNF394, ZNF395, ZNF438, ZNF440, ZNF469, ZNF487, ZNF500, ZNF503, ZNF507, ZNF512, ZNF512B, ZNF516, ZNF518B, ZNF521, ZNF524, ZNF532, ZNF536, ZNF549,
ZNF559, ZNF579, ZNF589, ZNF608, ZNF609, ZNF618, ZNF620, ZNF622, ZNF629, ZNF638, ZNF639, ZNF644, ZNF648, ZNF652, ZNF667, ZNF668, ZNF687, ZNF688, ZNF689, ZNF697, ZNF703, ZNF704, ZNF706, ZNF710, ZNF716,
ZNF718, ZNF747, ZNF75A, ZNF76, ZNF767P, ZNF768, ZNF771, ZNF774, ZNF778, ZNF787, ZNF790, ZNF815P, ZNF827, ZNF839, ZNF84, ZNF843, ZNF853, ZNF862, ZNFX1, ZNHIT2, ZNHIT3, ZNRF2, ZNRF3, ZSCAN21, ZSCAN22,
ZSCAN4, ZSCAN9, ZSWIM5, ZXDC, ZZZ3
